assembly of large subunit precursor of preribosome
Gallus gallus, Gene Ontology annotations

The aggregation, arrangement and bonding together of a set of components to form the large subunit precursor of the preribosome.

Identifier: GO:1902626
Synonyms: preribosome, large subunit precursor formation
Parent terms: is a protein-RNA complex assembly; part of ribosomal large subunit assembly
Aspect: biological process
Evidence codes: IBA biological aspect of ancestor

Genes annotated directly (1):
- EIF6 (eukaryotic translation initiation factor 6): involved in, IBA
